microRNA set: leukotriene signaling pathway (GO:0061737)
Species: Homo sapiens
Database: miEAA, GO Annotations indirect mature

microRNAs (1):
hsa-miR-374a-5p
